external side of plasma membrane
Sus scrofa, Gene Ontology annotations

The leaflet of the plasma membrane that faces the extracellular side of the cell, including any protein embedded in, attached to, or peripherally associated with it.

Identifier: GO:0009897
Synonyms: external leaflet of plasma membrane; outer surface of cytoplasmic membrane
Parent terms: is a side of membrane; part of plasma membrane; part of cell surface
Child terms with annotated genes: external side of apical plasma membrane (2)
Aspect: cellular component
Evidence codes: IBA biological aspect of ancestor; IEA electronic annotation; ISS sequence or structural similarity

Genes annotated directly (9):
- CLEC14A (C-type lectin domain containing 14A): is active in, IBA; IEA
- CNTFR (ciliary neurotrophic factor receptor): is active in, IBA; IEA
- F2 (coagulation factor II, thrombin): colocalizes with, IEA
- HYAL2 (hyaluronidase 2): colocalizes with, IEA | located in, IEA
- LRP2 (LDL receptor related protein 2): located in, IEA; ISS
- LY6G5B (lymphocyte antigen 6 family member G5B): colocalizes with, IBA; IEA
- LY6G5C (lymphocyte antigen 6 family member G5C): colocalizes with, IBA; IEA
- LY6G6C (lymphocyte antigen 6 family member G6C): colocalizes with, IEA
- TGFBR3 (transforming growth factor beta receptor 3): located in, IEA; ISS PMID:1333192

Genes annotated directly: located in, IEA (87):
- ABCA1 (ATP binding cassette subfamily A member 1)
- ABCG1 (ATP binding cassette subfamily G member 1)
- ACE (angiotensin I converting enzyme)
- ADA (adenosine deaminase)
- ALCAM (activated leukocyte cell adhesion molecule)
- AMOT (angiomotin)
- ANXA5 (annexin A5)
- ASTN1 (astrotactin 1)
- ATP1B2 (ATPase Na+/K+ transporting subunit beta 2)
- CA4 (carbonic anhydrase 4)
- CALR (calreticulin)
- CD19 (CD19 molecule)
- CD34 (CD34 molecule)
- CD5 (CD5 molecule)
- CD69 (CD69 molecule)
- CD74 (CD74 molecule)
- CD83 (CD83 molecule)
- CDH13 (cadherin 13)
- CHRNA4 (cholinergic receptor nicotinic alpha 4 subunit)
- CHRNA7 (cholinergic receptor nicotinic alpha 7 subunit)
- CLCN3 (chloride voltage-gated channel 3)
- CLPTM1 (CLPTM1 regulator of GABA type A receptor forward trafficking)
- CTSK (cathepsin K)
- DNAI2 (dynein axonemal intermediate chain 2)
- ECE1 (endothelin converting enzyme 1)
- ENG (endoglin)
- ENOX2 (ecto-NOX disulfide-thiol exchanger 2)
- ENPEP (glutamyl aminopeptidase)
- F3 (coagulation factor III, tissue factor)
- FASLG (Fas ligand)
- FCER1G (Fc epsilon receptor Ig)
- FGG (fibrinogen gamma chain)
- FLOT1 (flotillin 1)
- GLRA1 (glycine receptor alpha 1)
- GPC4 (glypican 4)
- GPIHBP1 (glycosylphosphatidylinositol anchored high density lipoprotein binding protein 1)
- GSR (glutathione-disulfide reductase)
- ICAM1 (intercellular adhesion molecule 1)
- ICOS (inducible T cell costimulator)
- IL13 (interleukin 13)
- IL33R (interleukin 33 receptor)
- ITGA1 (integrin subunit alpha 1)
- ITGA2 (integrin subunit alpha 2)
- ITGA2B (integrin subunit alpha 2b)
- ITGA3 (integrin subunit alpha 3)
- ITGA5 (integrin subunit alpha 5)
- ITGAE (integrin subunit alpha E)
- ITGAL (integrin subunit alpha L)
- ITGAV (integrin subunit alpha V)
- ITGB1 (integrin subunit beta 1)
- ITGB3 (integrin subunit beta 3)
- ITGB6 (integrin subunit beta 6)
- KDR (kinase insert domain receptor)
- KLRD1 (killer cell lectin like receptor D1)
- LAG3 (lymphocyte activating 3)
- LAMP1 (lysosomal associated membrane protein 1)
- LOC100519314 (killer cell lectin-like receptor subfamily E member 1)
- NCAM1 (neural cell adhesion molecule 1)
- NEU3 (neuraminidase 3)
- NLGN1 (neuroligin 1)
- P2RX7 (purinergic receptor P2X 7)
- P4HB (prolyl 4-hydroxylase subunit beta)
- PDGFRA (platelet derived growth factor receptor alpha)
- PTPRC (protein tyrosine phosphatase receptor type C)
- ROBO4 (roundabout guidance receptor 4)
- S1PR1 (sphingosine-1-phosphate receptor 1)
- SCNN1A (sodium channel epithelial 1 subunit alpha)
- SCNN1B (sodium channel epithelial 1 subunit beta)
- SCNN1G (sodium channel epithelial 1 subunit gamma)
- SCUBE1 (signal peptide, CUB domain and EGF like domain containing 1)
- SDC1 (syndecan 1)
- SELL (selectin L)
- SERPINA5 (serpin family A member 5)
- SLC22A11 (solute carrier family 22 member 11)
- SLC2A4 (solute carrier family 2 member 4)
- SLC4A3 (solute carrier family 4 member 3)
- SPA17 (sperm autoantigenic protein 17)
- ST14 (ST14 transmembrane serine protease matriptase)
- TAS2R16 (taste 2 receptor member 16)
- THBS1 (thrombospondin 1)
- TLR4 (toll like receptor 4)
- TLR8 (toll like receptor 8)
- TMC1 (transmembrane channel like 1)
- TNF (tumor necrosis factor)
- TNFRSF9 (TNF receptor superfamily member 9)
- TRPM8 (transient receptor potential cation channel subfamily M member 8)
- VCAM1 (vascular cell adhesion molecule 1)

Genes annotated directly: is active in, IBA (132):
A0A286ZLI7, A0A286ZUU1, A0A287A4N3, A0A287A642, A0A287AE08, A0A287AJR1, A0A287AJS7, A0A287B199, A0A287B6K9, A0A287BNZ6, A0A4X1THN6, A0A5G2QDW5, A0A5G2QJW8, A0A5G2QMF6, A0A5G2QVF6, A0A8W4FK06, A0A8W4FP70, A0A8W4FPD2, ACKR2, ACKR3, ADAM20, ADAM21, ADAM29, ASGR2, AZGP1,
BDKRB2, BTN1A1, BTNL2, BTNL9, CCR5, CCR6, CCR8, CCR9, CCRL2, CD1.1, CD163, CD1B, CD1D, CD1E, CD200R1L, CD248, CD276, CD3D, CD3G, CD48, CD58, CD84, CD86, CLEC17A, CLEC4F,
CRLF1, CSF2RB, CSF3R, CX3CR1, CXCL12, CXCR4, CXCR6, EPOR, ERMAP, F1RJL7, F1S4A3, FAS, FCER1A, FCGR3A, FCRL5, FCRLA, FCRLB, GFRA1, GFRA2, GHR, GPR25, HEPACAM, HHLA2, I3L6Z4, ICOSLG,
IL11RA, IL13RA1, IL13RA2, IL21R, IL23R, IL2RA, IL4R, IL5RA, IL6R, IL9R, K7GLG1, K7GLN3, LEPR, LIFR, LOC100124654, LOC100152824, LOC100156074, LOC100158069, LOC100512174, LOC100513868, LOC100515345, LOC100521998, LOC100525572, LOC100620339, LOC100626428,
LOC100627089, LOC100627648, LOC102161780, LOC106508817, LOC110256875, LOC110258345, LOC110258535, LOC110258710, LOC110260307, LOC110260316, LOC110260994, LRRC24, LY9, MILR1, MPL, OSMR, PDCD1, PLET1, PRLR, SELE, SLAMF6, SLAMF7, SLAMF8, SLAMF9, SPN,
THY1, TMIGD2, TNFRSF13B, TNFRSF18, TNFRSF4, ULBP1, VSTM5

Genes annotated directly: is active in, IBA | located in, IEA (49):
VTCN1, CCR1, MS4A2, RTN4R, IL2RG, EFNA5, KLRK1, IL12RB2, CD274, CTLA4, RS1, ADAM30, CDC25C, CD244, CD28, IL6ST, ADGRA3, SEMA7A, IL7R, ATP6AP2, ENPP3, CXCR3, SLAMF1, CCR4, CD22,
CD4, CD8A, HFE, CCR2, IL2RB, CD2, MS4A1, CD24, PRND, CD3E, TFR2, CD40, SELP, PECAM1, TFRC, CD79A, CLEC12B, TNFRSF11A, CXCR5, CD79B, TNFRSF13C, CD226, IL31RA, FCRL6

Genes annotated directly: is active in, IEA (4):
THBD, ENTPD1, TCN2, NT5E

Further genes annotated to more specific terms (2):
LOC100625807 LOC100625897
